Organism: Candida parapsilosis CDC317
Source: Gene Ontology annotations
Aspect: biological process
Evidence codes: IEA electronic annotation

Genes annotated directly (1):
- SST2 (GTPase-activating protein): acts upstream of or within, IEA

GO term: negative regulation of pheromone response MAPK cascade
Any process that stops, prevents or reduces the frequency, rate or extent of a pheromone response MAPK cascade.
Identifier: GO:0180040
Parent terms: is a negative regulation of MAPK cascade; is a regulation of pheromone response MAPK cascade
Regulates: negatively regulates pheromone response MAPK cascade
